# GO0002829 negative regulation of type 2 immune response

Organism: Mus musculus
Source: miEAA, miRWalk GO mature

microRNAs (3):
- mmu-miR-24-3p
- mmu-miR-26a-5p
- mmu-miR-9-5p
